GO term: mitotic spindle assembly checkpoint signaling
Species: Nakaseomyces glabratus CBS 138
Database: Gene Ontology annotations
Description: A mitotic cell cycle checkpoint that delays mitotic sister chromatid separation and consequently the mitotic metaphase/anaphase transition until the spindle is correctly assembled and chromosomes are attached to the spindle. Spindle assembly checkpoint signaling begins with the activated Mph family kinase, and results in the inhibition of the Anaphase Promoting Complex and its activator Sleepy/Cdc20 by the mitotic checkpoint complex (MCC).
Identifier: GO:0007094
Synonyms: mitotic cell cycle spindle assembly checkpoint; mitotic checkpoint; mitotic spindle assembly checkpoint; mitotic spindle assembly checkpoint signalling; signal transduction involved in mitotic cell cycle spindle assembly checkpoint; signal transduction involved in mitotic spindle assembly checkpoint
Parent terms: is a negative regulation of mitotic metaphase/anaphase transition; is a spindle assembly checkpoint signaling; is a mitotic spindle checkpoint signaling
Aspect: biological process
Evidence codes: IEA electronic annotation

Genes annotated directly (2):
- CAGL0E05720g: acts upstream of or within, IEA
- CAGL0G03399g: acts upstream of or within, IEA
